Organism: Homo sapiens
Source: TFLink, small- and large-scale evidence (part 2 of 2)

Targets, continued:
KCNC1, KDM4A, KAT14, MCF2L2, SLC25A36, XAB2, ZNF92, ITFG2, CYP4V2, PCDHGC4, NIP7, MACO1, RBM39, PTTG1, TP53, TTYH3, RPL31, DPEP1, ADAM23, FADS2, IL40, SPOCK1, XPOT, ZMYM5, PDCD2,
IBTK, PIEZO2, METTL9, CREBRF, RHOB, NFX1, PGAP2, UBASH3A, HSD17B1, POGLUT2, PLAAT1, SHLD1, NSMCE1, TOR1B, UBA1, CBLL1, ZNF493, NOX4, TRIR, GPSM3, VSX1, ETS2, PLXNB3, ARNT2, TGFBR3L,
SDHAF3, FBXO44, TLE4, RHAG, EIF4E3, TMEM214, NME2, POLR1A, LIG1, GCGR, RINT1, MICALL2, TCEA2, NEURL1, NEDD8, RNFT1, PSD4, PKN1, GOT2, TREX2, PYCR2, SGCE, CEPT1, GSTCD, KAT7,
MYNN, HRH2, HTRA1, MSLN, CCR10, SERINC5, SH3BP5L, CREB3L4, SMARCAL1, PRRC2A, GREB1, GNL3, MNS1, ABTB2, ZNF709, FAM217B, LRRC4, VAMP1, HSH2D, FUZ, ERFE, ZNF425, MTRFR, NRG1, PRDM14,
TCF7, TOMM5, FAM185A, PDXP, SULT1A1, VRK3, WDR37, NXNL2, LARS2, KLHL27, DNAJB9, ELP4, U2AF1L4, UBAC1, APC2, SVIP, ADAD2, RB1, BAZ2A, POLR3A, LRRC24, SRSF11, PEX12, LRFN2, NMRAL1,
TMEM179B, KIF18B, ANKS3, SF3A3, SIX1, DDX19B, NFIX, CPSF4, MICOS10-NBL1, GRIN2C, PCGF2, COL11A2, IRAK3, MDGA2, CCND3, VASN, RALY, M1AP, CEP97, CTF1, FGFR2, NRG2, SLC46A3, GDF1, ARF4,
RPS6KA4, TRAPPC8, MXRA8, SIK3, GTF3C5, RPL28, ZNF273, PACSIN2, NR1H2, CCDC90B, CRIP3, THNSL2, ALG14, ZC2HC1A, ATPSCKMT, TMEM39B, ZBED6, RSBN1L, FOXF2, PHF19, ZDHHC5, ZNF669, HOXB9, DEDD, LIMA1,
NRAS, NPHP4, PODN, BOD1L1, PHAF1, NECAB1, CTTN, CYP2R1, DDX46, APBA2, ENTREP3, ZNF23, BCL9, RSPH1, ZNF738, IPO9, MAD2L1BP, CARS1, KCTD1, DBF4B, CRHR1, CAMSAP1, LSM8, KANK1, EFCC1,
FURIN, ZBTB11, CYGB, PLAA, SFXN3, PIGA, RMND1, RO60, CCDC126, METTL8, ZNF219, FEZF2, HDAC8, ZDHHC2, ZNF418, C1QL2, MOSPD1, LRP2BP, GATA3, MRPL20, BAZ1A, SUPT6H, NCAPD3, GJD3, C8orf44,
ELAC2, EXD2, SNRPB2, ATP1A3, CCDC183, TBKBP1, DYNC1I2, GLYR1, NCOR1, GMPPB, BCL3, MGAT3, KLHL35, TBCCD1, ZNF91, AKIRIN2, FARS2, SLC39A1, B3GALNT2, MFSD6, SPRYD4, GADD45B, HLTF, CLASP1, TPRA1,
AGAP3, FBLN2, CLPTM1L, ZNF367, CDR2, ADHFE1, TMEM132D, TMEM271, IGF1R, ACBD5, HMGA2, CYP27B1, MTHFD2L, COA5, HYCC2, KPNB1, H2BC11, TSPAN31, TMCC3, CLK3, TMEM109, NQO1, GNPTG, FERMT1, C19orf47,
CPN2, NHLRC3, PRPF40B, MYBBP1A, SLC39A10, PPM1N, MYO5B, ACSL1, SRBD1, CSNK1G2, HMGCR, FAM221B, NOXA1, SLC25A35, TGFBI, WWTR1, TAF12, EFS, EFCAB10, PIP5KL1, CIAPIN1, TGIF1, RASIP1, ANKRD33B, ATP1B1,
MYSM1, ACADM, MEX3A, STEEP1, RFC1, ZNF205, IL13, DLC1, NSD3, ATP5F1E, ACTN1, POLD2, FASTK, SUGCT, PRKACA, RBM34, DDB1, ARAF, NOP14, ACTG1, PARD3, RACGAP1, A1BG, SPATA20, LAMTOR1,
CA7, SOCS4, COX7B, ZNF66, SPTY2D1, SMG7, ZNF487, ZNF623, NARF, RCL1, GTF2I, NUP88, UHRF1, LDAH, RPL4, EPHA7, MED11, USP38, SLC7A4, POLB, ZNF200, NUDT18, RUBCN, UCHL3, POLR2A,
DUT, THSD4, NFE2, ZSCAN12, CHAF1A, FAM120A2P, COX5A, YIPF2, MELTF, ZNF507, POLR2C, PRKD2, MFSD2B, ELOVL5, RILP, CEP57L1, AARSD1, CDK5RAP1, MRPS11, SKIC2, MDH1, RBL2, SLC34A2, HSP90AA1, CCNI,
PRKCH, HYOU1, RPL29, UBOX5, TSSC4, WIZ, PDZK1, RBM10, ZNF230, VCF1, PHB1, BCAT2, PCLAF, COMT, DUSP28, ITGB2, RNF5, NKAP, SAP30L, L2HGDH, POFUT4, CYP2E1, TYW1B, GPR155, UVSSA,
DOLK, ARID4B, MAP4K1, RDH10, RBM6, ZFYVE19, PEX39, POLR1G, NUF2, TOX2, POLR2I, HMBOX1, PYGO2, MMP24OS, BZW2, ADK, KCNK10, IRF7, KIAA0930, MCM7, MLLT1, SMC2, PFKP, PPARA, PPAN,
SEC14L2, PPP6R3, HMGXB3, PDE4A, UTP3, INPP5F, DHX38, SYNGR3, PDE4C, CPT1B, LRRC23, GNG3, MTUS1, FRYL, TRMT1, RPS28, ELFN2, MYO9B, AUP1, LMTK1, KLRG1, XBP1, UTP25, KCTD11, TMEM25,
SSNA1, ZNF451, SLC31A1, SMYD3, SH3RF3, INO80C, RPL22, EPHB1, ITGAE, POTEF, CNOT10, SELENOK, SERP1, PCED1A, INTS3, MTFR2, ZNF789, TBCD, CDC6, EIF6, STARD3NL, MLST8, TPCN1, TASOR2, RPL21,
ACOX3, DDX42, PLCD1, GCM2, DNM1L, UROS, SOWAHA, SLC25A31, RACK1, ETV7, CHCHD2, MLH1, NOL7, HLA-DPB1, ZNF17, FRMD6, USP4, BCL2L11, ONECUT2, ATP5MJ, LRRFIP2, SPAG6, UTF1, FDPS, TAMALIN,
MACC1, H3-3A, GGPS1, DGKI, AP5Z1, PLEKHG3, DUSP23, SGPP2, TMEM41A, CELF6, SSX1, ZNF782, EOLA2, CENPC, GARS1, LMO4, GDF15, GTPBP10, SLC6A12, COL6A2, MTG2, THAP4, PHETA1, ZNF707, EXOC4,
HNRNPL, HMGCS1, HDHD5, SYNJ2, LBH, TRIM56, CHODL, CRADD, CKAP2L, BBLN, BET1, PROC, PPP2R5E, PTPRH, RIPOR2, SLC9A3, HERC1, KLHL20, ACAD10, CITED2, PLIN2, SDHAF1, ZNF581, YJU2B, CACNA2D4,
STK17A, ZNF675, PODNL1, ERLEC1, GALK2, SCNN1B, SLC52A2, CSNK1A1, PTPN1, KRT7, STAU1, SETD5, SLC8A2, FKBP5, RSRC2, STXBP2, RTEL1, PUM3, MBD3, GARNL3, LRIG2, ADAMTS9, WDPCP, RUVBL1, MBD6,
SELENOP, ANKMY2, LIN28B, GMIP, COPB2, MOV10L1, AP4E1, HAUS6, TRIM45, VIRMA, CHMP4B, CDC26, WDR47, INTS11, OSR2, COX5B, SCAMP3, PHF12, TBPL2, NSDHL, DEUP1, CHPT1, C16orf95, EHHADH, RAD51B,
DKK3, WIF1, EIF2B2, ZNF77, MGME1, ARSD, GFOD1, FBXL18, PAX1, GALNTL6, MTHFS, EIF5B, SLC12A7, YBX1, ANKRD18A, GFRA2, BBIP1, ABR, YPEL4, ZNF398, CCDC107, CHPF2, NSA2, SRRT, ZSWIM1,
PRRG2, ETAA1, GHITM, SMAD6, DCAKD, NRXN1, XKR4, ERICH1, TSHZ3, PMPCA, ZFYVE1, RALA, GRSF1, MAN2A2, DPF1, TMBIM1, WASHC4, BTBD10, EVPL, GPS2, THOC6, MYCBP2, TYW1, NUDT4, SNX5,
ARL10, RNF10, USP31, SHANK2, TCIRG1, TTC21B, MTMR7, UCHL1, TTC9B, IGDCC3, SELENOO, SLC35F4, FNIP2, KRR1, RALGAPA2, UPRT, UIMC1, IHH, ARFGAP2, RNH1, COG8, LAYN, RCE1, CENPA, TRA2B,
CHMP2A, MRPL21, RHBDF1, MEX3C, FAM3C, ADORA2A, NKX2-1, CCNC, MTSS1, IARS1, SPRYD3, PCYT1A, PCIF1, ANKRD23, C19orf81, MORN2, PKNOX1, PAFAH2, ANAPC5, ZNF174, SHISA6, ZNF2, LGR6, ASXL2, TSPAN10,
CSNK2A1, ASZ1, PCDH10, SNRPA1, RPS23, BMAL1, GAPVD1, DMAP1, CCSER1, ANKEF1, CHL1, GPR137, RIC3, PSMD2, TOP2A, ORMDL1, MAP7D2, TTK, ENAH, SNAP47, ASXL1, YTHDF3, ACSF2, LSM14A, SAMD4B,
SOX8, RANGAP1, RAD51AP2, PPT2, MYH14, ING1, SMIM12, VSIG10, SLC43A3, ZNF627, BTAF1, TM7SF2, BCOR, DPP9, LETM1, CDC45, C1QTNF6, ADAT3, ZNF740, FOSL1, EPHA10, ZFAND6, TUBB4B, PIGU, PSMD10,
MOB4, CCDC186, FUS, PRSS36, TIPARP, CSTF3, MICOS10, LMO1, SPNS1, MCRIP2, MASP2, PIM3, PSMA8, PIK3IP1, PRDM16, DGCR8, TOX4, TENM3, BAMBI, CSMD1, TRIM9, TMBIM6, HERPUD1, ATP13A4, UBE2S,
ZFAND5, PSMA3, DIRAS3, PTGDS, SPC25, MTM1, RPP14, MSX1, CCDC47, KIF1B, PCNT, CANT1, SLC25A25, PEX5L, TAF9, LCMT1, IER5L, SERPINH1, ANKRD34B, TCF3, TXNL4B, MARVELD2, ZNF48, SEPTIN5, ZCWPW2,
JRK, DDX39A, LDLR, ZNF25, TJP3, ST6GAL2, SFPQ, THAP1, CD47, OSBPL2, PRRT1B, ZNF197, CTSZ, EHD4, SLC1A5, COPS3, KLHDC10, MRPL51, ELF3, RADIL, HEMK2, NICOL1, DDX39B, WNT2, DCAF15,
SECISBP2, LRRC45, SMPD3, GABBR1, DMWD, MARCHF6, TMEM38A, VPS33A, GLRX5, SLTM, SCX, UBE2C, TOMM6, CEP170B, ATG101, ACHE, PRRC2B, SENP5, ATOSA, SLC30A6, TEX28, GABRE, CHST8, USP3, RPS10,
CDK5RAP3, EIF4E1B, MTF2, SP1, ELMOD2, LBX2, ORMDL2, CKAP2, BZW1, MECP2, BCAS3, ADCY1, VCPIP1, WNT5B, ST20, RYR3, WNK2, SYT8, AKR1D1, TADA3, WDTC1, ERICH6B, EMC6, GTF2H3, MIIP,
RASGRF2, SEMA7A, RPS20, OOEP, GARRE1, ZSCAN18, LIN37, COPZ1, PPP1R2, RPL10L, NDUFS2, TRAPPC10, ALKBH8, TIGD6, PCDHGA8, PLPPR3, PPIB, WDR36, ZNF57, ACE, HSPH1, SLC35B4, NKX1-1, GLMN, ZNF501,
SEMA4C, NAA60, NOL10, CLTA, TCP1, USP49, RAD17, EIF4G2, CPAMD8, CCDC66, MON1A, RAB4B, TTLL7, TEX22, AFMID, CXCL12, SLX4IP, POP1, MEN1, CBLN2, CKS2, YIPF6, RHCE, RASEF, C5orf63,
NBPF11, LZTFL1, SIPA1L3, UBE2I, TSPAN18, MKI67, ZNF654, CDC37, AANAT, RIMS2, VPS37B, NAPB, LSM5, ZFP14, C15orf40, EPOR, ZC2HC1C, ANGEL1, HTR4, ARHGEF39, RABL6, UNC45A, APLF, CRKL, WDR27,
NUMB, RBP1, ANP32A, AKR1E2, MBTD1, CDCA7L, RGS7, AVPR1A, PER1, SHROOM2, LY6H, ZFTRAF1, INO80B-WBP1, BCAT1, DDX25, ITPKC, ZBTB4, DCTN4, GGCT, CHEK2, ICE2, SOD2, TEX2, NDUFA12, TP53BP2,
IFT52, FLYWCH2, SNRPD1, PPID, COA3, RTN4IP1, CLSTN3, TRANK1, PCNA, CCDC150, AP3M2, RTN1, IER5, MEGF8, KIF27, CYRIB, U2AF2, NABP1, TMEM138, CYB5B, HIF1A, ANP32E, WASL, ZNF540, ZDHHC9,
COL23A1, AMACR, WDR6, TICAM2, MIA2, ADAMTSL3, SLC33A1, BAG6, FLT4, EIF3B, GPRC5B, ZNF703, EBF4, GSPT1, STUM, EMC8, CDK11A, MYBL1, SCNM1, ADIPOR2, ZGRF1, DLGAP5, SLC66A2, MYL12B, UBN1,
PNPLA1, SSTR5, RPP30, SPINK4, ADAP2, ARL13B, MAP3K10, CCNJL, IFT56, SGSM2, C8orf82, TYW5, FBXL20, MBTPS2, UBR3, DEGS2, GTF2B, HNRNPC, EHD1, ZNF267, ADAMTS19, PRPF31, HOXA6, TFCP2, RTN2,
SFXN5, ZNF224, NKX6-2, BDP1, KASH5, RAB37, ISOC2, MRM3, TMEM220, RBM23, NABP2, DMRTB1, SLC25A19, PDIK1L, CCDC61, NUP107, XTBD1, OMP, NCK2, PRAC2, ATP5MF, ANKRD40, YY1, AKT1, PDZD7,
HIVEP1, PHYHIPL, KCNJ4, NUDT2, RPL7A, UNC80, PI4KA, IL6ST, CATSPERQ, SRSF8, TCTN3, MED22, FBXO30, SCFD1, CAND1, PACRG, MORF4L2, ZFYVE21, DDX24, H2BC15, POLR1D, SLC25A44, JARID2, PPP1R21, NRDC,
FER, MRPL19, ATAD3B, ZNF781, SESN2, REDIC1, ECH1, CIAO1, CSAD, TBP, C6orf47, ZNF865, PAQR9, GPATCH2, GABRA4, SNAPC3, NSG1, RIIAD1, HBQ1, PTPN2, FGFR4, HEMK1, E2F1, THTPA, ULK2,
TIAL1, TNPO1, ZNF239, FANCD2OS, FTH1, ATR, GTPBP1, SPOUT1, DYSF, ZNF554, CST3, CLPB, LSG1, DMRT1, HOXD1, PANK3, ORMDL3, HNRNPD, CDCA3, ISG20, USP14, FAM131A, TSR1, CLDN11, XKR6,
NPM2, PTPRN2, COXFA4L2, NDUFB10, TAF15, KIAA0753, BHLHA15, BAG3, FSIP2, ZEB1, EMC10, HAVCR2, WDR5B, CEP95, CNTD1, DSG2, TESMIN, TMEM131, TMEM97, PMS1, RIPPLY2, ZSCAN22, TCOF1, PIGK, POU4F1,
IDI1, HTRA2, NAT14, ERCC6L2, WDR70, TIMM50, DDX4, TBX18, FARSA, DRC9, ARHGEF33, COMMD1, TRIM24, ANKRD18B, NSMCE3, RIMS1, VASH1, SP9, AAAS, IRX2-DT, ACAT2, SIN3B, RHPN2, XKR9, GNG5,
DNAJC3, SEPTIN9, USP53, SMOX, RCSD1, VARS2, SMUG1, PIGV, ATOX1, CLSTN2, ABTB1, BUB3, ADRA2B, CCND1, ZBTB3, CDKN3, ZSCAN2, ZSCAN25, SF3B4, RARRES2, BDKRB1, DSTN, SARS2, FBXL14, ANKRD13A,
ZC3H7A, ZNHIT3, ZNF582, METTL3, EI24, POLR3D, GTPBP3, C12orf60, CUL7, HS3ST6, IFRD2, POLR2L, POLG, NUP37, DNAH2, GMFG, C14orf39, OXNAD1, ELOA, TEDC1, SNAP29, NDUFS6, ZNF251, TTC1, AKAP5,
PEX14, PIWIL4, RSPRY1, DDHD1, DLK1, VMP1, USP34, NKRF, DCLK3, LMAN2, NDUFB3, TNPO2, HSPA4L, HSP90AB1, ASB3, ANO1, BEX4, C2, FASN, PSPC1, PIF1, ILF3, KCTD7, WBP1L, CNKSR2,
ZBBX, KIAA1549, MKRN3, EIF3D, POLR1H, PPP1R12B, HMGB3, TRMT10A, MYCN, ATP5F1D, AMBRA1, ZNF26, FAM53C, PPIL2, GOT1, TAF1, RAB11FIP4, COQ8B, SLC25A10, LYRM7, SERTAD2, WNK1, PALB2, EEF1D, ANKRD37,
RAB11FIP3, ARID5A, CEP164, ADD1, CDC37L1, ZNF569, EIF2D, KCND2, LARP4B, ARMC1, ENOSF1, ARHGEF10, SMIM5, ARID4A, RPL17-C18orf32, WDR55, SNTG1, TRIAP1, USP44, ATF3, POU3F3, HUS1, KRABD5, GP6, HAUS1,
MOB1A, NACA2, GINS4, FOXL3, ZNF250, ZNF558, GDF10, GBF1, TSPOAP1, EIF2AK3, ZNF672, UBXN4, SLC35E1, PDHA1, ZNF524, PIM2, NEFM, TEPSIN, MAP3K12, SCN4B, C1orf35, C2orf92, NELL1, SRGAP3, SPSB2,
MRPS30, KIAA1143, NR0B1, SLC45A4, XPO1, PITX2, TSC22D1, MYADM, FAAH, TGS1, KATNB1, DNAAF8, PHF1, USP39, TPBG, TFDP2, ATP5F1A, CKS1B, FNDC5, CNEP1R1, GNAS, ZBTB18, ZDHHC7, RRAS, ANKRD13D,
EIF5, SMO, SLC38A9, ALKBH7, ERBB2, STC2, SALL4, PDIA4, NOXO1, SPTLC1, CDC23, FKBP2, SLU7, TDRD10, EED, GYPB, CCNL1, ZNF724, DES, NAGS, TMEM256-PLSCR3, RALB, KCTD8, ERG28, CCNJ,
TRADD, FNBP1, MRPL2, RTRAF, PRKCZ, TMEM217, VCPKMT, TIMM13, ZBED8L, SEC14L1, YWHAB, GGACT, MANBAL, PTPRZ1, SEH1L, TRIM36, IL12RB2, CD69, SYT5, PCYOX1L, DRAXIN, PSMA7, DRAP1, ETV2, ACOT8,
DGLUCY, ADNP, KCNAB2, MYH9, ZNF226, GALNS, ZNF44, VEZF1, EYA2, THOC5, PRDX2, TPBGL, RNF13, PIEZO1, VCL, RNF34, AUTS2, ZNF626, H1-4, CDC25A, ZBTB7B, MTHFSD, MTMR14, C17orf75, ELMO2,
GTPBP4, SHOC2, PRMT1, ATF1, C5orf47, ELAVL1, ADCY2, RPS2, ZNF235, RAB1A, HSPB6, AQR, BCAP29, HSPA1L, COX4I1, TJP1, TAF1C, SLC25A45, VASH2, ACP2, TOP2B, SERTAD3, RAB2B, R3HCC1L, TSG101,
PLAG1, BBS4, AOX1, MPHOSPH10, KCNMA1, APH1B, MAP3K13, CFAP161, PHETA2, SAR1A, DCAF17, SEC13, SEC11A, SFTA2, TMEM209, TSNARE1, PRKCI, PSMC3, CCDC82, WASF1, GRPEL1, NASP, IMP4, FAXDC2, MADCAM1,
USP36, TMA7, CACNA1E, ELP1, MNT, GAK, THYN1, ENTR1, CRTC2, HSF5, ATP6V0A4, STARD5, COLEC12, ZKSCAN8, TNFRSF1B, SRSF7, LAMTOR5, LRRCC1, SYVN1, ADPRM, NOC2L, FPGS, BACE2, SNRPD3, CUX1,
CFAP54, VEPH1, SRPRB, DNAJA1, TMEM182, ANAPC2, KSR2, TOM1L2, INO80E, MGAT2, SEL1L3, WBP2, SOX30, CHCT1, FCHO1, IPO8, UBL7, ZSWIM4, ECE1, LNX2, RHOF, TAX1BP1, RPL34, CHCHD6, PLEKHJ1,
PRR23A, KIAA1586, EID1, TOR1A, PLAAT5, ZAP70, ZIM2, NSL1, MDFIC, PRAC1, GPR158, PARG, GPM6B, DAAM1, CREBBP, EP400P1, TBC1D31, GALNT10, TRIM59, RBM28, ZNF774, RAB2A, TATDN1, STK25, ANKFY1,
KCTD10, KCTD5, ASPA, CEP83, MZT2B, SSBP3, ZNF134, RING1, SPACA1, PPP4C, MDC1, TMEM178B, RPL23, SLC2A8, THRAP3, EN1, DOLPP1, CCNDBP1, ATP7B, ADNP2, DYRK1B, FAM217A, TRIT1, CTU1, INAVA,
CTSA, PPM1K, CGGBP1, LAMTOR2, ESPNL, PIK3CA, SUMO2, DCTN2, LRRC73, HSD17B11, CT55, DIO3, MTBP, CCT5, BIRC5, HMX3, GALM, EEF1AKMT2, GRID1, REXO5, SACK1D, CHD9, ZNF750, RIPK2, ASH1L,
FBXO38, TMEM176A, ADPRS, ADORA2B, ADCK1, RDH14, CHURC1, TECPR1, LRRC40, TIGD7, FOS, ATP13A3, GNB1L, KLLN, OSBP2, CENPT, UBE2Z, BCL11A, HDAC4, RPL36A, TFIP11, ZEB2, IP6K1, HSPA14, JUND,
CIMAP2, WWC1, CCDC88A, DDX3X, SLC25A37, CIRBP, GADD45A, SNX1, HNRNPLL, HMX1, GLO1, UBXN2B, TTLL11, POM121C, MAML1, HPCAL1, PPP1R10, TPST2, ESCO2, TMEM50B, CENPI, PIGN, CAMTA1, MAPK9, FAM237B,
TCTN2, FEM1B, SDF4, MRPS21, FBXO24, CATSPERG, SUMF1, CDC42SE1, STXBP5L, RMND5B, SLC2A5, MIXL1, LPCAT1, CZIB, RHBDL3, FRMD5, ELL, TNFAIP2, NVL, HES1, CPNE9, ENY2, CDON, GNB2, PRR3,
ADAMTS7, SMOC1, SNRPB, ZNF337, ACBD6, SGO2, TOMM40, ASIC2, ZNF580, SLC18A2, DUSP10, TRMT6, HIGD2A, AAR2, EPS8L1, SRPK3, HSF4, SLC35B1, ALKBH5, ARHGEF7, ZNF280D, PTCD3, ASPSCR1, PAK1, SEPTIN11,
SOCS5, ARHGAP39, ZKSCAN7, CEP20, MKNK1, GRHL1, MYH11, EEF1A1, RARRES1, TNRC6A, TCP11L2, PMVK, TTC14, NFKBIL1, CDK2AP2, CAPN10, NOTCH2, RPP25L, PTEN, RPRD1B, PSME3, SWSAP1, DDX59, TUBA1C, PRCC,
C4orf46, STX16, UFL1, CIAO3, ADAT2, ZNF527, DRC3, SLC2A3, S100A12, PPP1R12A, PCOLCE, CHTF8, NFYA, SKAP1, SH2D6, POC5, KBTBD6, SNX11, ENC1, WDR87, TM6SF2, SLC25A33, CENPE, ENOX2, SHH,
TLN1, LEMD1, ANO10, KGD4, PPP1R16A, ARRDC1, THAP5, PLD4, ZSWIM9, PET117, SHOX2, HSPA2, RARS1, PCDHA11, BRAT1, RPL6, IMP3, NDUFAF3, JAK3, SAMD5, PIH1D1, DNTTIP2, RAB15, ATXN1L, MAPKAP1,
PPP1R37, PENK, CHAT, TREM2, BARX1, VARS1, DOCK6, ABHD17B, RPAP1, POLR3K, H2AZ2, SERPINA1, EIF3F, HSP90B1, VILL, ZNF443, ATP13A1, DLGAP1, ETV5, SRRD, UBE2A, GJC1, SYT14, UBR5, INCENP,
PCGF3, DCBLD2, GNA12, IGSF9B, INO80B, ORC2, MAD2L2, FGF13, ZNF573, NDUFA11, HSPA13, CRIP1, POMP, ARHGDIA, CEP192, BHMT2, ATP6AP1, EPRS1, YIF1A, IPO4, RPIA, SESN3, PRKN, HEXIM1, EXT1,
HABP4, PANK2, DCAF7, ZNF211, ZNF749, PRKCB, PSMD7, CRYBG1, ATL3, TMEM245, NUDT1, COG2, PPIL3, RPL10A, WNT10B, CCDC86, TREX1, SASH1, TNFSF9, MYL12A, MED19, RNF217, IQANK1, MARK3, PDIA2,
LRRC1, UBE3B, CCDC146, TMEM205, TXNIP, SLC1A2, JPT2, NDUFB11, EML1, SNX32, TARBP2, TOR2A, DENND3, CTNNBIP1, FOXD3, MDH2, DLL1, NDUFA7, ZNF787, MTERF4, PUS3, HLF, PROM2, FLRT2, NCAPH2,
P2RX2, DNAH9, CCER1, RTEL1-TNFRSF6B, ZNF879, PROK2, ARAP1, ZNF441, ARPC1B, FBXO5, DLST, REXO4, DVL2, FOXRED1, DCP1A, WDR89, ANKRD1, ZBTB34, PEPD, DENND2A, CHST1, GOLPH3, CWC22, REL, CHLSN,
FEM1A, GMPR2, YBX2, CFL1, PGBD4, TMEM98, ARRB2, UBE2F-SCLY, VDR, KANSL2, ANKMY1, ZIC5, OR3A2, RABGEF1, MAP3K9, SACK1F, SPDYC, CLTC, RND1, ICE1, SYNGAP1, TSGA10, ESRP2, OGA, POLM,
ANAPC11, OLA1, NFASC, TIMM23B, GLUL, OXTR, MAD1L1, PCBD2, MYO18A, P4HB, LHX6, POLR3C, LRRC7, TUNAR, RPS17, ZNF282, STPG1, BAX, KCNC3, CPLX1, CDKN2AIP, TIPE1, FRAT2, ZNF70, PHKG2,
EMG1, MAPDA, NOL6, KBTBD7, HIPK3, ST14, VTI1B, MXI1, AP3S1, G6PD, RPUSD3, SAT1, LYRM1, TJP2, PYCR3, ZNF710, SAC3D1, PAX9, LIPE, PRKCE, NEDD8-MDP1, TRABD, SURF1, SETDB1, CBY1,
ASL, BLCAP, RAB11A, DPM3, CTBP1, RRAGC, SLAIN1, ESR2, PRRT1, PUM1, MRPS33, PLA2G7, SOBP, DNAJB11, ANKRD17, GAL, TRIM27, MITF, HYAL2, SAMTOR, SPSB4, CBARP, GTSE1, CYB5R5, SLC35F2,
AK7, MME, POM121, PARP3, GRIN1, LRCH4, PSME4, SON, TIGD1, NCBP3, TM2D2, NDUFA10, PATL2, RHBDD3, NCEH1, NCOA2, TBC1D17, SAP25, RETREG2, PHC2, OS9, VAV3, MEIS1, MARCHF2, DAP3,
EXOSC8, SLC10A3, PTCD2, NEK7, WDHD1, TDRD9, SNRNP25, YWHAQ, LHX1, NRP1, TMEM69, SYF2, DNAJB5, ZNF737, IRS2, RBM44, GEMIN4, FAHD2A, LOC440313, APBA3, MBOAT2, GFAP, ZNF497, CACNA1B, EPB41L3,
NUDCD1, ZNF721, SPATA2L, NDUFAF8, USP42, ATF6, ODC1, PSMG2, ERCC4, GIN1, TAOK3, TRAPPC6B, KCTD3, ELAVL3, C21orf58, MRPS16, GXYLT1, POU3F1, HIKESHI, SORCS1, PCNP, NUP188, CIMIP1, ERH, FMN1,
NSMF, PRPF40A, MPP2, KPNA4, RUNX1T1, CDH8, TATDN3, TUBB, FBXO33, MAFA, TCEANC2, PNO1, HINT2, DDX5, PDIA3, PDK2, ARL6IP1, GDE1, CBLN3, VSIG8, ILF2, LZTR1, TTC23, SLC39A4, FOXJ3,
FNDC1, WFS1, LOC441493, CCER2, PTK2B, COLEC11, KEAP1, PPP6R1, RMC1, ARHGAP20, NPHP1, GAPDH, SCG3, C1QTNF12, C11orf98, STK31, IGSF9, PRKDC, TMEM176B, FIZ1, NDUFC2-KCTD14, MSMO1, SLIRP, PXDC1, MEST,
H2BC18, FANCD2, EMX1, NUDCD2, PCF11, TARS2, RPL37A, HAUS7, ARHGAP4, NPAS4, RBBP8, GALNT9, PLEKHA8, STRIP2, DALRD3, SCARF2, HIRIP3, SLC40A1, TECPR2, PSMA5, SPIDR, BDNF, PRR13, RPRD1A, PTCHD1,
HAUS8, NAPEPLD, SOX10, ZNF628, DHX8, H2AC4, ARMH1, SEMA5B, SPG7, SECISBP2L, KHDC4, MOCS1, ATG4B, ENTPD6, GUCD1, TPP2, LAMP3, PNRC1, AURKAIP1, UCKL1, MIMS1, ARMH3, SNRNP27, PTPA, CALM1,
SELENOI, EFCAB7, C11orf68, KPTN, H2BC4, RPS9, GUSB, SKP2, RPL8, AKT1S1, ACYP2, EPCAM, COX4I2, CAPG, DMTN, RBM42, BRCA1, PLAGL2, RNF26, CCDC159, SOX7, NAGPA, CCDC27, ADAM30, ENPP5,
C1orf50, DIABLO, ZBTB9, HSCB, OGFOD1, RNASEH2C, DNAJC11, KCNK12, FMNL3, COQ8A, ARHGEF37, GART, ABT1, EIF2S2, CCDC77, CLPP, PPP1R15B, PNKP, MAP2K2, ZNF419, TXNL4A, UNC5D, PABPC1, BHLHE23, GNAZ,
CTDP1, LRRC14, LMF1, BRIP1, CPNE5, PTMS, PHB2, IRF6, NKAPL, TOP3B, VPS16, MYH10, GYS1, TINF2, KCNK1, PPP2R3B, EPC1, CTNND2, PKN2, CABP4, AXIN2, IPO11, CATSPERT, ADAT1, GALE,
TMEM105, MIS18BP1, OCC1, ARK2N, AQP11, H2AC14, FBXO6, FOXA1, ABCF2, CARMIL2, RRP7A, MPC1, TNPO3, ADIPOR1, RPAIN, SHC1, KDM5B, SSR2, PYCARD, VEGFA, INTS4, RBM48, LGR4, ITGA4, ISM2,
PER2, CENPU, GPR176, ZNF555, PAIP2, ACSL3, IFT38, GRK6, MYL9, ST3GAL2, IARS2, SGIP1, TMEM260, DLX1, PLEKHB2, AAMP, ABHD2, SPATC1L, LARP4, AEN, H2BC21, SRSF3, HERC3, USP8, B4GALNT1,
DDX47, CENPM, PSMA2, PRPF19, MUC5B, EFEMP2, ZNF771, NCAM2, LY75, KLHDC8A, MAOA, DPY19L3, USP6NL, ABHD8, RPL27, TK1, BARHL2, ZNF668, CCDC12, TZMP1, CDC25C, PLIN3, GSTM1, NANOG, PSKH1,
RUSC2, MACROD1, RPS19, METTL2B, SLC26A8, FBXL7, DPYSL2, NUFIP2, DCLRE1C, EHD2, MTG1, MCM3AP, FDXR, C12orf56, PTPRN, GMNN, AFG1L, S100A2, VWCE, ANXA4, ZNF114, DSCR8, RPL15, CPOX, MAGI3,
SVBP, STARD7, PNPLA8, CWF19L1, GPR3, KIF15, TPRKB, BLOC1S3, NFATC2, EHBP1, PSENEN, PFDN6, ITPRIPL1, PEX1, ANKRD39, NPM1, PIK3R3, TRIB2, SH2B1, HAUS5, SATB1, STAG3, SDCCAG8, MAF, DNTTIP1,
TRAPPC4, TMEM167A, AK6, ARRDC4, CCDC144A, SYT2, YWHAE, ELK1, CPM, LMTK3, SIRT6, KCND3, BCAR3, AP2A1, TSPYL2, KLF4, CNTN5, LBHD2, CNOT7, ALOX5, CDK16, AZIN1, CHMP4A, PPP1R15A, NOP16,
KLHL17, UNC13A, HDGF, ARFGAP1, CCDC181, SPAG8, PELP1, TTC31, EMC2, UTRN, SENP7, CCDC15, ZNF595, MIS12, SUPT3H, SERP2, TAF11, SARNP, RASSF10, HCN4, SRCIN1, CHRNB1, SLC19A3, APH1A, SRFBP1,
INHA, UBXN11, DIMT1, EME2, BAHD1, RPL41, AKAP10, IL23R, CHMP3, TRIM7, CDKN2D, ZNF142, RAD52, SPON2, THAP2, RAVER1, DHX9, VPS28, TMEM229A, ZNF697, LMTK2, H3C15, ATG14, TBX1, UTP4,
SUPT20H, PKP3, FANK1, COTL1, CHRNA4, SLC25A16, H2BC12, SNRNP70, CAMSAP3, EBP, KIFC1, CNOT6, PLXDC1, STXBP3, HAAO, EXOC2, RIDA, ATP6V1H, MED9, VBP1, DUS1L, TMEM9B, CFAP74, SLC15A4, FOXJ1,
CNTNAP1, GRAP2, PACSIN3, TMEM88, ZBTB8B, PIGL, SNRPF, VANGL2, MTUS2, CRLS1, TMEM94, SEC16A, RPL37, NMD3, RBM41, LRRC8A, FOXI1, USP35, CCDC63, UBE2F, MKNK2, GCN1, ABITRAM, HLA-DPA1, ORAI3,
ERGIC1, KAT2A, XRRA1, PHLDA3, PTCD1, NSUN6, GFM2, VASP, SCOC, DIAPH1, SPATA17, TPGS1, TM6SF1, NUCB2, CCP110, RAP2C, HBP1, MPV17L, AMN1, MDGA1, SETX, MTMR4, LRRC47, KL, LYPD5,
DAZL, IRX2, SRSF10, MIGA1, TSLIG1, MYO1H, DYRK1A, FES, SYCE1L, HARS2, RUSF1, CHD4, NEBL, SLC35A3, PIP4P1, PHIP, CAND2, DPP4, KDM3A, RAB1B, MGAT1, DAB2IP, DPP10, ZNF180, FAIM2,
SHROOM1, EIF4A1, SCRIB, CTIF, ADAMTSL2, THUMPD3, UQCRQ, ACBD4, TTC21A, SAMM50, RNASEK, RELN, TOP1MT, STX1A, NEK9, DNMT1, ZNF805, CRELD2, ZNF776, RPF2, NMRK2, ZNF430, NDUFA5, HASPIN, RNPEPL1,
NDUFV1, SLC12A4, STT3A, PPP1R36, NUDT11, ABLIM2, RPA1, NRN1, DDX56, GTSF1, MAN2B1, EGFR, PTGFR, CSNK1G1, PRPSAP2, EXOSC1, ABHD5, AARS2, LACTB, PPFIA3, YARS1, PTPRF, ONECUT1, FAAP24, ANKRD11,
BCAN, FSIP1, ACBD3, ADCYAP1, DNAH1, SELENOH, DHX34, ERLIN2, ME3, ZNF133, CDNF, RSPO2, AHSA1, ZNF689, RPH3A, OXLD1, PRDM2, ARC, SLC35E2A, MFF, HOMEZ, ASIC3, PPP2R1A, GCSAML, S100PBP,
ARMH4, GRIPAP1, HCFC1R1, KAT6B, DENND6B, RAB5IF, KANTR, BRIX1, ZC3H6, CTPS1, FRMD4B, PHF21A, PLA2G4B, G6PC3, GPATCH2L, SDHD, CD70, GRHL3, BRAP, CA9, B2M, SPRING, NOS3, WNT10A, GMPPA,
OPRK1, OGFOD3, QPCT, KIF21A, SRRM1, RASGRF1, GDAP1, CDK19, MTRR, AMPD2, DNAAF10, PADI2, ANKRD28, NDC1, C12orf57, ADAMTS2, C6orf89, RET, DPYSL4, HNRNPM, MAP1S, ACAD9, GALC, SMAD2, TFAP2C,
MYL6B, RAD9A, KYAT1, RIPOR1, ADCYAP1R1, MRPL24, RPL19, ID1, PSMB1, ABCC3, FAR1, CXCL2, TMEM247, CLIC1, STAT2, LCMT2, FYN, RABEPK, HELQ, PRR5, FOXC2, PIK3AP1, TRIM3, KHSRP, EZH2,
THEM4, DPH2, SF3B5, FAM135B, RPL32, USPL1, TUT1, ENTPD7, PET100, PLEC, CLEC1A, LRFN4, IDUA, RBPMS, YIPF3, NUP133, MKRN1, LTBP4, LSR, MACROD2, GOLPH3L, TADA2B, CATSPERD, ARID1A, YIF1B,
FGF18, DNM2, TMEM64, SYCP2, VMA22, AREG, RSRP1, CHCHD4, ACTL6B, PGPEP1L, NTAN1, GABRA5, BCL2L1, NIFK, RSBN1, UCHL5, ZNF10, PKP4, BYSL, SYPL2, MTX2, CRABP1, TTC9C, MTHFR, KCNC4,
POLR3E, TMEM203, SNRNP200, POLE4, GIPC1, SKAP2, PFDN4, PIP4K2B, VAMP7, IGF2BP3, EIF4E2, CTNNA1, CREBZF, TOP1, POLN, ZNF695, YIPF4, LAS1L, GALP, BRMS1L, H2BC17, GEMIN7, TAF8, UTP18, IRGQ,
LRRC3, IL23A, IQCH, SEC31A, ZNF34, TPX2, HDAC2, CLDN12, ANK1, TMEM240, ATAD2, SLC15A1, HEMGN, SEC22B, PPP2R2D, SLC12A1, SPTLC2, CWH43, GALR1, PPDPF, PKIA, NDUFA13, CFAP276, ENSA, ZNF726,
MDFI, ARX, SERTM1, KCTD9, ALG3, RHBDL1, SQSTM1, SSR1, NET1, GRK4, CTTNBP2NL, WDR48, SRPK2, USP40, ZNF606, CTHRC1, IFTAP, SHE, KIFC3, LRP6, ALG12, SLC35G2, MIA-RAB4B, SEPTIN1, THBS4,
CXXC1, GBE1, TMEM259, CALY, PAX7, C11orf24, PHOX2A, PSMB3, HARS1, ZNF579, ESYT2, CKAP5, CCM2, CFAP221, FBLN7, MRPL50, MYL6, CYP51A1, MPPED2, ZSCAN5A, ADD2, DDX54, PSMC2, FYTTD1, AZIN2,
GPC3, COX10, ZC3H12A, PDCL, POTEC, SUCO, BBX, AGK, HMMR, STX16-NPEPL1, FAHD1, CLDN6, TMEM160, SEC23B, MED6, MAP3K7, KIAA1755, ECD, LCLAT1, TIMM23, SDAD1, ZNF587, NKX2-6, MT1E, UQCC6,
GAS7, WDR97, NF2, NOCT, FAM32A, WDCP, ACP5, DNPEP, ZNF141, DNAJC17, MATCAP1, GRB10, NME6, ZKSCAN2, SEC61A1, EMILIN3, DIPK1B, UBA2, H3C1, TXNDC16, TACC2, TTC13, GATAD2B, CTNNB1, MCL1,
ECE2, TIGD3, TUBA8, ANPEP, MCM6, GFM1, CDIP1, POLDIP3, ZBTB21, CDC14A, RYR1, ZFP30, CDK11B, UBE2B, ZNF598, TDRD12, PPM1L, GALNT17, REN, BUB1B, WDR81, TNFRSF12A, ADRM1, RNF32, HNRNPA1,
VPS9D1, TRIM46, PKM, BCCIP, CANX, CCNB2, METTL25, IFT81, CHRDL2, DSTYK, WDR62, TUBGCP5, SLC19A2, SPCS2, STAT1, BRMS1, MROH6, HEPH, TAX1BP3, NUBP2, TUFT1, INSL3, PAM, TTLL9, CLP1,
TSPAN3, PLEKHH2, SLC16A3, FLII, PASK, EIF4EBP3, PDE8A, LENG8, ITK, TMX4, TFDP3, MYEF2, MYL11, CLIP3, CNPPD1, ESYT1, CATSPER2, ABHD16A, TAF2, DKK1, VEZT, NUBP1, FBXO45, SEMA4F, PMF1,
TSPAN15, C12orf43, ATP6V1G2, ZNF688, RIC1, ZNF416, ZNF394, ZNF296, NOX5, PCBP3, GSTP1, ABCB4, ARID3B, LMNTD2, PNN, ZNF784, TIMM8B, UBE2O, NPY, BECN1, ACOXL, FAM76A, ZNF350, COL9A3, BCKDK,
KNTC1, BANP, TASOR, CYB5A, ARHGDIG, LEP, JMJD8, SEL1L, UBQLN1, COPE, SV2C, COMP, MRPS34, KCNQ4, MEAK7, PLXNC1, UXT, TNKS, MICU3, ZFYVE28, PKHD1L1, RELT, FIBCD1, AARS1, HAPSTR1,
ZRANB2, SGSH, C9orf85, COMMD2, TCERG1, CCNK, PNMT, STT3B, CEP89, ECHDC2, RBBP5, H4C1, FNTA, CHGA, CNR1, SSH3, MTTP, URB1, ASXL3, RNMT, ANXA2, RPL14, ZNF567, KLHL24, UQCC1,
DIXDC1, NFYB, ACSS3, TMEM102, LRIF1, EIF3M, ALG11, SDK2, HYDIN, RPLP0, JMJD4, CDK8, PLK5, CDC14B, TRAF3, NNMT, RWDD1, WEE1, ARSA, NUTF2, WASF3, ZBTB5, ZNF440, STMP1, CROT,
IRF8, ZCRB1, PRPH, CABP7, ELOC, TAF5, EMILIN2, PFN4, MRTFA, KPNA2, ZNF449, CALM3, RAD1, CFAP298, SLC35F5, CCDC137, ZPBP, XRCC1, NELFB, NDOR1, VIM, ATP11A, CMC2, BTBD19, AP5B1,
SCYL3, SSX2IP, HBS1L, MTMR12, ATXN3, RBM15, PDPK1, EFCAB6, C1QL3, RP2, CECR2, RFPL4B, CYB5R2, LBR, MIA, CELF4, ADSS1, SZT2, TRPC3, TMEM70, TP53I13, PEX7, SPAG16, TLE1, ASCL2,
MED18, EN2, CCDC106, CFAP44, NUCLEOLIN, MAFB, RHOBTB2, ANKZF1, LMBRD2, PPP5D1P, RAD54L, RBBP6, SMC1A, TSLIG3B, RHEB, GMDS, ENDOV, GDF9, SAXO6, MYORG, ORC6, MRPL48, TBL1X, NCBP2, FOXP2,
ZNF853, STARD10, TMEM18, EID3, FAM135A, UROD, ANKRD60, PWWP2A, SMC3, TFAP2A, CCDC140, SURF2, NUP98, TICRR, PNPLA6, ITGAV, TEP1, VSTM2B, CMYA5, LLGL1, USP43, FAM13B, AFG2B, TRIM50, ETFDH,
COX18, TANC1, ARGLU1, ALDH1A2, CACTIN, CHKA, MED14, DNAJC5B, CWC27, C3orf86P, CDH26, NELFE, DYRK4, RAP2B, ATRAID, NR3C2, LDHAL6A, TMEM35B, NUBPL, IVNS1ABP, CYCS, FBRSL1, PPP6C, CBX7, RASL10A,
PRPF8, ING5, DDX50, METTL13, FAM20C, USF3, DDA1, SIPA1, NNAT, EWSR1, TRAFD1, MPLKIP, TUBA1A, PPP2R5B, RPS16, ULK4, NOLC1, CRBN, FLNC, SEC22A, NDRG4, GBX1, SCAMP4, MTMR10, TRIO,
DNAH10, EGLN3, RPL11, ITGB8, LYST, FBXO22, IFRD1, OVOL2, TBXT, C21orf91, MED29, SETDB2, NBR1, ZNF570, DUSP1, EGLN2, LRPPRC, SFTA3, RNF7, IGF2BP1, SELENOT, STAP2, PFKFB3, PRSS27, DVL1,
THAP11, MRFAP1, MAPK10, GFPT2, PLAC9, SLC67A2, BAIAP3, LYNX1, ZBTB35, RELCH, MAGOHB, TSC22D2, RIMOC1, KIF5B, DDB2, TM9SF1, RRM2, MSH3, ABCA13, WBP1, MRPL36, RNF180, DLGAP2, FBXW8, FBH1,
CAT, LIPG, TBC1D13, CYP4F8, HES5, BRK1, TRIL, INHBB, SPATA22, ZNF75A, CEBPZ, MED23, ZNF736, TRIM13, ABRAXAS2

Transcription factor: MBD2 (methyl-CpG binding domain protein 2)
